thoracic aortic aneurysm
Homo sapiens, DISEASES (Jensen lab), knowledge channel; confidence from 1 to 5

An aortic aneurysm that is located in the thoracic aorta.

Identifier: DOID:14004
Synonyms: thoracic aortic aneurysm and aortic dissection; THORACIC AORTIC ANEURYSM OR DISSECTION; Thoracic Aortic Aneurysms; Thoracic Aortic Aneurysms and Aortic Dissections; Thoracic Aortic Aneurysms and Dissections; thoracoabdominal aortic aneurysm
Parent terms: is a aortic aneurysm

Genes annotated directly: confidence 5, MedlinePlus (8):
- ACTA2 (actin alpha 2, smooth muscle)
- FBN1 (fibrillin 1)
- MYH11 (myosin heavy chain 11)
- MYLK (myosin light chain kinase)
- PRKG1 (protein kinase cGMP-dependent 1)
- SMAD3 (SMAD family member 3)
- TGFBR1 (transforming growth factor beta receptor 1)
- TGFBR2 (transforming growth factor beta receptor 2)
